Rapgef6
Mus musculus, miEAA, NPInter mature

microRNAs (8):
mmu-miR-1193-3p mmu-miR-125a-3p mmu-miR-136-3p mmu-miR-1930-5p mmu-miR-1956 mmu-miR-325-3p mmu-miR-6240 mmu-miR-665-3p
